dihydroorotate dehydrogenase (quinone) activity
Gallus gallus, Gene Ontology annotations

(S)-dihydroorotate + a quinone = orotate + a quinol.

Identifier: GO:0106430
Parent terms: is a dihydroorotate dehydrogenase activity; is a oxidoreductase activity, acting on the CH-CH group of donors, quinone or related compound as acceptor
Aspect: molecular function
Evidence codes: IEA electronic annotation

Genes annotated directly (1):
- DHODH (dihydroorotate dehydrogenase (quinone)): enables, IEA
